# PD189147

Organism: Homo sapiens
Source: Probes & Drugs

Targets (5):
- PPARG (peroxisome proliferator activated receptor gamma): biochemical pActivity 7.61; cellular pActivity 7.3
- SCN9A (sodium voltage-gated channel alpha subunit 9): biochemical pActivity 6.38
- CYP2C19 (cytochrome P450 family 2 subfamily C member 19): biochemical pActivity 5.06
- CYP2C9 (cytochrome P450 family 2 subfamily C member 9): biochemical pActivity 5.5
- PPARA (peroxisome proliferator activated receptor alpha): biochemical pActivity 6.07; cellular pActivity 7.28
